Transcription factor: ZNF821 (zinc finger protein 821)
Species: Homo sapiens
Database: ChEA3 tissue library, hematopoietic
Content: genes co-expressed with the factor in samples of this tissue

Co-expressed genes (300):
ACSM5P1, RPS3AP34, CSRNP2, MYL6P4, ZNF846, EI24P2, SCX, SRP72, RPS3AP35, DTX4, COQ3, BCAP29, RBM23, PGBD3, RP11-561N12.1, LL22NC03-22A12.9, CRHR2, WAC, CHRNA4, RP11-89K11.1, HAPSTR1, CTB-20D2.1, CD5, DENND3, SUPT20HL1,
UBQLNL, PFN1P12, ATP5MC2P3, RP11-548N1.1, RP11-382N13.1, TRIM11, RP11-271C24.3, CEP135, RP11-1017G21.3, NGEF, CAPNS2, PSME2, CRIPTOP7, AC013286.1, MYL6P3, RP11-49K24.6, MRPL37, VPS13A, RP11-361M10.4, FRMD8, FSTL3, TRBV5-1, TP53I13, TBC1D20, SNRPFP1,
TIMM10, RSU1, TMX1, HMGB1P14, DNAJC5B, FAM162A, PSMD11, SLC2A7, CSTF1, GABARAPL1, OXCT2P1, SETP21, IGKV2D-14, CTB-70D19.1, VN1R93P, GTF2IP6, C1QTNF8, OTP, NXF5, HMOX2, CEP95, RBM14, UBC, RPS3AP53, DCAF4L1,
GTF2IP2, FABP5P12, SORL1, PBX2P1, FKBP3, EEIG1, ACTR3BP3, ZCCHC9, RP11-177C12.4, RP11-631M21.7, CLEC2D, PSMB1, HTR3B, RP11-565J7.1, APPL2, ARMC2, CEP55, SERPINI2, KIF18BP1, RP11-241I20.5, NHP2P2, C1GALT1P3, RP11-1084A12.1, PLIN3, RPL23AP71,
RP11-489M13.1, UBE2L3, RAB26, GMIP, RP4-781L3.1, AFF4, RP11-15G8.1, ZDHHC2, CHST15, RPS7P12, CHKA, RPS3AP14, MYO15B, MOV10L1, TPX2, UBE2Q2, SNX6, TMEM128, HNRNPDL, DUSP7, NPAP1P2, ARMC12, POLR2I, ENOX2, BORCS7,
RGS19, RP11-75L1.2, RFPL4A, ITIH1, APBA3, RPL21P23, RPL13AP23, TUFMP1, BZW1P2, RP11-131O15.2, AC013404.1, AC104389.32, SERF1A, RP13-580B18.2, RPL21P133, TRBJ2-6, RP11-330C7.3, MAL, GDI2P2, RP3-445O10.1, ATP5MC2P4, COX20P1, BMS1P4, RBM45, RP11-1012A1.7,
ABHD10, MLIP, DDX3P3, IGKV2-23, UBE2L2, MANEA, MBD4, NELL2, RPS3AP40, RP11-464I4.1, RP11-283C24.2, DUSP8, RP11-29O13.1, CIR1P3, CTXND1, RP1-52D1.1, GTF2IP22, RP11-275I14.2, RPL21P24, TASP1, COX6B1P2, NDUFB4, CHRNA3, UBE2WP1, SERTM2,
RP11-1G11.2, UPK3BL1, RP11-524O24.2, NPHP1, RC3H1, CFAP20DC, TXNRD1, SH3GL1, MTCO3P10, ANKRD10, CYLD, CSPP1, ANKRD49, IFIT5, MAP3K3, EI24, TAS2R9, BOLL, MAP3K1, QRICH1, SAP30BP, OR2AQ1P, KIF19, AP000354.2, RPS3AP50,
HMGB1P13, SEMA3B, PNISR, P2RY11, NCOA5, SHC1P2, FFAR1, ATIC, PEX11G, RP11-6L6.2, IL21R, KYAT1, WHAMMP2, RPS2P45, AC093166.1, ELF2, ARPC5, FAM107B, SAP18, TMEM151A, RP11-1365D11.1, RP3-399J4.1, ASB16, STX1B, XDH,
TJAP1, PEX14, HNRNPA1P11, PARP11, LATS2, SYNGR1, PAGR1, CEP250, NAA38, PCYT1A, RP11-763B22.11, PIM3, C4orf17, REPS1, SRP72P1, ZCCHC10, PAM16, UTRN, QRSL1, ENTPD3, TRAPPC14, RP11-692N5.2, RP11-302F12.2, RP11-235G24.2, CCDC9,
MEIS3, REG4, BTG1, RP11-274E7.2, ZSWIM8, CTD-2301A4.3, BCO2, RABEP2, MYL6, WBP11, CNOT9, ZKSCAN7, FMO9P, PRELID2, CNTLN, RNF19B, MSANTD3, STAC2, IL27RA, GABRG2, RP11-747H12.5, SEC11A, AP5M1, MDC1, RPL15P21,
RUVBL2, BRF2, MAML2, DNAJC22, RP11-106D4.3, DDA1, EED, RP11-374M1.11, SMAD1, AIMP1P1, ARHGEF1, NUP153, RP11-573M3.3, COMMD2, GALE, RP1-182O16.2, BOLA2B, GLULP6, RP11-317B17.3, RP11-403N16.5, COX17, NAT16, CTD-2046J7.1, ALLC, DCAF4
